West Nile fever
Danio rerio, Alliance of Genome Resources disease annotations

A viral infectious disease that results in infection, has material basis in West Nile virus (Orthoflavivirus nilense), which is transmitted by Culex and transmitted by Aedes mosquitoes. The infection has symptom fever, has symptom sore throat, has symptom headache, has symptom body ache, has symptom nausea, has symptom maculopapular rash and has symptom vomiting.

Identifier: DOID:2366
Synonyms: West Nile fever meningitis; West Nile Fever meningoencephalitis; West Nile Fever Myelitis; WEST NILE VIRUS, SUSCEPTIBILITY TO
Parent terms: is a Flavivirus Infections; is a Arbovirus Encephalitis
Evidence codes: IEA electronic annotation

Associated genes (4):
- rfc1 (replication factor C (activator 1) 1): implicated via orthology, IEA based on RFC1 (Hsa)
- s100b (S100 calcium binding protein, beta (neural)): marker via orthology, IEA based on S100B (Hsa)
- ccr11.1 (chemokine (C-C motif) receptor 11.1): implicated via orthology, IEA based on CCR5 (Hsa)
- ccr2 (C-C motif chemokine receptor 2): implicated via orthology, IEA based on CCR5 (Hsa)
